microRNA set: stearoyl-CoA 9-desaturase activity (GO:0004768)
Species: Mus musculus
Database: miEAA, GO Annotations indirect mature

microRNAs (35):
mmu-let-7e-5p mmu-miR-1187 mmu-miR-1195 mmu-miR-124-3p mmu-miR-135a-5p mmu-miR-135b-5p mmu-miR-149-5p mmu-miR-15a-5p mmu-miR-181a-5p mmu-miR-1927 mmu-miR-223-3p mmu-miR-24-3p mmu-miR-297a-5p mmu-miR-3074-5p mmu-miR-3089-5p mmu-miR-3102-5p mmu-miR-3470a mmu-miR-3473c mmu-miR-3473d mmu-miR-362-5p mmu-miR-466a-5p mmu-miR-466d-5p mmu-miR-466e-5p mmu-miR-466i-5p mmu-miR-466k
mmu-miR-466l-5p mmu-miR-466p-5p mmu-miR-5135 mmu-miR-541-5p mmu-miR-674-5p mmu-miR-691 mmu-miR-758-3p mmu-miR-7b-5p mmu-miR-804 mmu-miR-9-5p
